utilization of carbon source: normal (polysorbate 60)
Candida albicans SC5314, Candida Genome Database phenotype annotations

Parent terms: is a utilization of carbon source: normal

Genes whose perturbation gives this phenotype (1):
- CTF1 (Ctf1p): null, homozygous diploid, classical genetics, utilization of Tween 80 and Tween 85 is also wild-type PMID:19700635
